Organism: Canis lupus familiaris
Source: Gene Ontology annotations
Aspect: cellular component
Evidence codes: IDA direct assay; IEA electronic annotation

Genes annotated directly (7):
- CCDC47 (coiled-coil domain containing 47): part of, IDA PMID:36261528; IEA
- LOC489992 (nodal modulator 1): part of, IEA
- NCLN (nicalin): part of, IDA PMID:36261528; IEA
- RAB5IF (RAB5 interacting factor): part of, IDA PMID:36261528
- TMCO1 (transmembrane and coiled-coil domains 1): part of, IDA PMID:36261528; IEA
- TMEM147 (transmembrane protein 147): part of, IDA PMID:36261528; IEA
- WDR83OS (WD repeat domain 83 opposite strand): part of, IDA PMID:36261528; IEA

GO term: multi-pass translocon complex
A protein complex that mediates the insertion of multi-pass transmembrane proteins into endoplasmic reticulum (ER) membrane. Substrates enter via the lateral gate of the Sec61 translocon. The complex comprises the GEL subcomplex (composed of RAB5IF/OPTI and TMCO1), the BOS subcomplex (composed of NCLN/Nicalin, NOMO and TMEM147) and the PAT subcomplex (composed of WDR83OS/Asterix and CCDC47).
Identifier: GO:0160064
Synonyms: MPT complex
Parent terms: is a ER membrane insertion complex
